Organism: Homo sapiens
Source: Harmonizome dataset GeneSigDB Published Gene Signatures
Set type: PubMedID
Association: gene-PubMedID associations by PubMedID of publication reporting gene signature
Measurement: association by data aggregation

Genes (30):
B2M, HLA-DQB1, IFI44, TAP1, HLA-B, CCL5, PSME2, EEF1A1, CD74, TAPBP, IFI27, CD59, HLA-E, ISG15, IFI16, HLA-C, SERPINA1, OAS2, C9, EIF3E, HLA-A, GM2A, LYZ, CXCL1, IFIT1,
HLA-DRB1, CXCL9, HLA-DPB1, FTH1, IFITM2

Gene set: 18757430-SuppTable3
Study: PMID:18757430
Link: http://genesigdb.org/genesigdb/signaturedetail.jsp?signatureId=18757430-SuppTable3
